NSL1
Homo sapiens, Enrichr library BioPlex 2017

Set type: proteins that physically interact with the named protein or belong to its complex
Resource: http://bioplex.hms.harvard.edu/

Genes (12):
KNL1 SPRR3 DSN1 CRNN MIS12 ZWINT SPC25 ZG16B SPC24 NDC80 NUF2 PMF1
